TNFAIP6 (Homo sapiens): relations recorded in curated interaction databases

TNFAIP6 interacts with ACADL (BioGRID) [PMID 33961781]; ACAN (BioGRID/HPRD) [PMID 9654129]; BMP6 (IntAct) [PMID 18586671]; C17orf75 (BioGRID) [PMID 33961781]; CCL27 (IntAct) [PMID 27044744]; CCL5 (IntAct) [PMID 24501198]; CTPS2 (BioGRID) [PMID 33961781]; CXCL11 (IntAct) [PMID 24501198]; CXCL8 (IntAct) [PMID 24501198]; ETNPPL (BioGRID) [PMID 33961781]; FAM120B (BioGRID) [PMID 33961781]; FAM91A1 (BioGRID) [PMID 33961781]; FGF2 (IntAct) [PMID 22267482]; FN1 (IntAct) [PMID 18042364]; FOXRED2 (BioGRID) [PMID 33961781]; ITIH2 (BioGRID) [PMID 33961781]; ITIH3 (BioGRID) [PMID 33961781]; KCTD21 (BioGRID) [PMID 33961781]; KIF7 (BioGRID) [PMID 33961781]; LRP2 (BioGRID) [PMID 33961781]; PF4 (IntAct) [PMID 27044744]; PTX3 (IntAct) [PMID 22267482]; RNF166 (BioGRID) [PMID 33961781]; RPAP2 (BioGRID) [PMID 33961781]; SUPV3L1 (BioGRID) [PMID 33961781].
TNFAIP6 interacts with TBC1D23 (BioGRID) [PMID 33961781]; THBS1 (IntAct/HPRD) [PMID 16006654, 18042364]; THOC1 (BioGRID) [PMID 33961781]; THOC5 (BioGRID) [PMID 33961781]; THOC7 (BioGRID) [PMID 33961781]; TNFSF11 (IntAct) [PMID 18586671]; TXNDC16 (BioGRID) [PMID 33961781]; UBC (BioGRID) [PMID 23314748]; VCAN (BioGRID) [PMID 33961781]; WDR11 (BioGRID) [PMID 33961781]; ZMYM6 (BioGRID) [PMID 33961781].